Organism: Mus musculus (genes given as human orthologs)
Source: Harmonizome dataset ENCODE Transcription Factor Binding Site Profiles (part 3 of 3)
Set type: transcription factor binding site profile
Association: gene-transcription factor binding site profile associations by binding of transcription factor near transcription start site of gene in cell line
Measurement: transcription factor DNA-binding by ChIP-seq

Genes, continued:
SLC26A6, CLN5, FDFT1, DGKE, LIMK2, PIGN, MSH2, CCT3, MCFD2, RNPEP, POLR3B, ACO2, EIF1B, GRTP1, KDF1, CDIP1, FKBP4, PNP, OMA1, NCAPD2, BHLHE40, PLPP3, SECISBP2L, SH3BGRL2, UNC45A,
TNKS2, DOHH, SCO1, PSMB2, MPLKIP, RILPL1, PHC3, ORC3, PIGH, NCOA7, PTAR1, FAHD1, TCF7L2, C2orf76, MSL3, DCTN6, MTRR, SRF, FICD, TMEM116, FKBP15, ACY3, ZKSCAN1, NAIF1, PMS1,
SHROOM2, TACC3, ATXN2L, ADISSP, NKTR, UBA1, ENTPD7, PCF11, TFAP2C, CAND1, RPS4X, NUTF2, SLC75A1, SNX5, KIF7, RCL1, ARPC1B, GCAT, MEN1, CORO7, NEIL2, ZSCAN21, SSB, UBN2, PRPF40A,
PHF6, ZNF335, SAMTOR, GARS1, KDM4A, SLC5A6, ANP32E, SMC6, PTMA, NDUFA6, HYAL1, CCT8, GTF2I, TAFAZZIN, DEPDC5, TTC21A, UBP1, SHISA5, RRM2, RRBP1, RNF20, NFATC2, GPN2, TMEM170B, TMEM220,
MAPRE1, ERI1, PPP4R2, RAB6A, CYSRT1, MRPL18, SNORD83B, LMF2, NUP155, CCNB2, TOP2A, WDR76, RPAIN, ATG10, NDUFA1, PRUNE1, BLTP1, FAM149B1, WDHD1, EPC1, AHR, LRPAP1, RGS16, LETM2, EEF2KMT,
USP29, RNH1, NCSTN, AASDHPPT, MMGT1, USP48, TKFC, LRSAM1, HSPD1, ZNF263, MDM2, NKAPL, TMEM192, ARHGDIA, SUCLA2, TRIM45, IL17RD, NDUFB4, ZDHHC16, PIK3CB, GHITM, DDX52, HERC1, EHMT2, ZNF324,
AHCYL2, SLC35A4, YBEY, PRDX4, LRRC28, MINDY3, SPATA6, SUPT16H, ZBTB8A, TICRR, PSMA6, PYM1, TK2, LYAR, PPCS, UBL4A, SWAP70, PLA2G6, CLHC1, CTBP2, GNPTAB, CCDC50, PUS7, EIF4E2, NIPSNAP3B,
CWC25, SGO1, PPIL2, BEND3, RPRD1B, PCIF1, CHD4, PPP1R2, ZDHHC3, DCAF5, ANP32A, TTLL5, PPP2R2D, RPS23, PRDM5, S100A11, CCT4, PSEN2, CDAN1, AQP11, TFDP2, GPT2, HEATR3, DGKZ, PPP6C,
TRIM23, SRFBP1, POLR3H, FBXO9, TCP1, TCEAL9, IRF2BPL, SEC24C, UBE2T, BRIP1, NPLOC4, MRPS35, EBP, GLG1, TXNDC17, TMEM243, SPAST, SH3YL1, FANCC, NAGLU, COG1, CORO1B, PHYH, SH3GLB1, DKC1,
LOXL2, ROMO1, SMG6, JMY, ELMO2, DHTKD1, NDRG1, BTBD1, EXO5, TMEM120B, CCNA2, ANKRD50, DHFR, PABIR2, AARS1, MIIP, ARL6IP6, ITPR3, LIG3, FKTN, LEMD2, TAF1, KLF2, POLR3D, NDUFAF3,
SNX14, ENTPD6, ZNF397, MAP3K1, ADAM17, SWT1, IFT81, P4HB, CDK8, ALDH6A1, MCAM, TWSG1, ERAL1, RPF1, SLC20A2, WRN, ZNF219, PSME3IP1, LSM6, UBR1, CLK1, PMPCA, SURF1, FLVCR1, ICAM1,
BRAT1, CAMK2G, PMVK, ATXN2, FN3KRP, MRPL16, KNTC1, RCOR3, B9D2, CCDC43, DOCK6, AHCTF1, MED15, BAG1, YWHAG, RPLP2, MRPS25, SMG8, DCPH1, MTMR12, FAM187B, FKBP1B, APOE, IMPDH2, MASTL,
MGA, ADAM10, SNX12, BTBD9, DDX39B, VANGL2, EXOSC7, ZNF7, BLTP2, ACO1, ATP5MC1, ZNF143, PGGT1B, SERF2, SMIM20, CITED4, SOS1, PHPT1, SLX4IP, RBM39, ATG5, PRDX5, TTC17, FOXN4, RTN3,
CERT1, SINHCAF, TEP1, GAMT, GPAM, JPT1, WDR74, H3C1, MSH3, ZNF689, SERP1, SH3BP4, WWP1, PPP1R21, IPO7, MSN, HSPA14, CLSPN, ZC3H7B, IFITM3, CAMLG, RAB26, MED17, SHANK3, SPATA1,
DTD1, EIF2A, DHCR7, ZNF669, THEM4, WDR4, NDUFS6, MRPL57, ZNF213, EHMT1, ZNF266, CEP19, FBXW2, EPB41L5, DPP3, CNOT1, ARHGEF25, H1-1, RAD50, ARFGAP2, GID4, HIGD1A, CHMP7, HDAC5, PSMD14,
ZNF746, ALS2, TWF2, YIPF2, UBE2V1, UAP1, MYO19, HARS1, UQCRB, KLHL28, MYL12A, BRD4, RPLP0, UNC13A, CFAP418, ATPAF2, SCLT1, B3GALT4, TOR1B, CUL3, CD99L2, RCAN3, SERBP1, NUP210, FERRY3,
AP1G1, PXMP2, PTGR3, TSC1, CCSAP, MTBP, TRPM7, ZNF518A, VPS13C, PPP2R5D, UBLCP1, METTL5, TADA3, RRP1B, METRN, PRPSAP1, HIPK1, TMX4, IGFBP2, CCNY, BARD1, EIF2B1, RBIS, SERTAD1, SRSF4,
H3C10, NUDT5, SERINC3, MCM3AP, CLTA, UBE2L3, SMUG1, SLC61A1, ALDH7A1, GMNN, CHID1, TSEN2, TBC1D2, NSRP1, ZC3HC1, PET117, PARP11, NDUFB6, ARMC7, DPM1, EP300, KIF5B, JMJD7, MRPS2, DNAAF4,
NEMP1, PPRC1, USP42, ARHGAP28, GRHPR, SNRNP48, AKIRIN2, ACTR8, MTCL1, CAST, CHUK, IGF2BP1, NUDT6, CARHSP1, NECAP2, TCTA, SNX17, WARS2, ZNF496, RMND1, IQGAP1, CEP131, LAS1L, LEMD3, ACTR2,
MMS22L, NAGA, TAS1R1, SOCS5, SGSM2, ATP8B2, RIC8A, UQCRFS1, KIF21B, TAF5L, MKRN2, STAG2, MBTD1, MTIF2, CDK1, ABCA5, SMC1A, UAP1L1, SH3GL1, ZSWIM4, UQCC1, ASCC2, METTL18, PIP4P1, SLC22A17,
XRCC3, LRWD1, SLC9A6, RPL7A, USP40, SEC61A2, COPS7A, ASXL2, ROCK1, RAB1A, CDC42BPB, SLC27A1, SDHA, BAZ2B, NOP16, FLYWCH1, RNF208, SRRM2, PHF5A, THOC2, TRIM71, STK3, RBM12B, TMEM35B, TMEM51,
ZMIZ2, GNPDA2, ECE2, UBE2E3, SUCO, ABHD17A, NUP153, WDR43, CBX1, HMG20B, SEC62, YTHDC1, SNORD32A, INPP5K, ZFAND4, SNORD35B, MAGI3, BRCA1, WDR93, ROGDI, STRN3, KCNN2, PIMREG, PKMYT1, TRAPPC6A,
VMAC, CCDC88A, BCLAF1, GOPC, ZPBP2, HNRNPA2B1, RPS20, TMEM170A, DPM3, CCDC159, SRRT, UBTD1, SESN2, ARPC2, MED8, POLH, KAT7, TTC13, INO80E, MND1, MCUR1, KATNAL1, CCAR1, DENND5A, SELENOS,
ZBTB26, ZDHHC9, RING1, CGN, GPATCH2L, DCUN1D5, GRB7, CTDP1, EPHB4, SBNO1, ASF1A, MLEC, ANO9, ZNF575, PGGHG, BAG4, RABEP1, TRO, NDUFS8, RNF25, LNX2, PRRC2A, C11orf91, NAA30, BABAM2,
WDR48, SEC61B, ZNF665, C2CD4B, TPR, KRIT1, DSTN, SEC13, NUCB2, PTPRG, SAP18, F11R, MBOAT2, SNAP23, SLC16A3, RANGRF, LYSMD3, H2AC15, PSTK, SOCS6, MTAP, ACBD4, SLC23A2, IZUMO2, TMEM134,
ZBTB7A, MCPH1, OSGEPL1, CCDC85C, SMARCE1, VPS16, CDK11B, ZNF329, LIAS, TCEANC, SH3BGRL3, VTI1A, RALBP1, KCNQ1OT1, NDUFB11, KHDRBS3, LRRC47, MAP2K1, UBOX5, ENY2, SIVA1, OPA3, DHODH, VPS25, ZCCHC3,
ARSA, SF1, ACAA2, CUL5, TOMM7, DEPDC7, WIPF2, ATF5, SENP1, FLOT2, EHD1, SURF2, GTF2H5, KCNU1, VAMP1, ESCO2, ZNF830, SNORD1C, DENND6B, KIAA0930, HSPB1, ATP5F1D, TMEM68, KLHDC3, RPS6,
CKS2, UQCRH, EIF2D, C19orf53, GPRASP1, PSMB5, TMEM125, PDCD2L, LIG1, CCN2, CALR, ZBED4, LMNTD2, DIAPH1, DCAF11, LSM4, EPRS1, TSSK6, DNA2, ASXL1, ACAT2, NDUFS2, HDDC3, GOLPH3, ZNF322,
TTC33, DNAJB3P, SEM1, SREBF2, FGFR1, SKP1, EVC, DIABLO, ACIN1, WDR89, VARS2, DPY19L1, UPF3A, RSF1, OTUD1, THUMPD2, ITGA7, AFG3L1P, TRAFD1, PSMB3, FKBP7, ATP11C, ST3GAL3, APOBEC3B, LDB1,
POLE4, DEDD, METTL23, SMG5, MLXIP, ZDHHC5, MSI2, GCLM, ACAD11, PRELID2, C1orf159, TMEM237, NEK9, P4HA1, H2BC12, RAD54B, YPEL5, TPRKB, MAPK8, DNAJC3, DHDH, HADHB, SMIM12, DDB1, ATRN,
IVD, DNAJB9, TTLL12, P3H1, ZNF750, ABCE1, C11orf24, IDS, WASHC1, PDHX, ITGA6, MAP3K7, STKLD1, SYDE2, LPAR2, RGS9BP, SOCS3, XYLT2, MIR423, RIMOC1, SC5D, MCU, STYXL2, USP36, PPM1D,
KHSRP, YME1L1, HYKK, MAD2L1, RARS2, NSUN4, CREB1, ZSWIM5, ARHGEF16, PACS1, PSRC1, ZSCAN12, GLRX5, MAN2B1, CTNND1, AMD1, TENT5C, LITAF, SF3A1, PDSS1, TBL2, RPL4, EHD4, OTUB1, SERTAD2,
NF2, RNF146, ORAI1, PXT1, SIX5, CLIP1, METAP1, PRPF6, CD151, SCAMP4, SNAPC3, RWDD4, ARC, PPP1R16A, ETFA, GNG5, AP3B1, KBTBD4, TARBP2, POLR1H, CBX7, NOL11, JUND, DNAJA1, PI4KA,
MGAT1, POLR1G, CUL7, BNIP3, STAT2, NDUFAF5, TPK1, ILK, TUBB4B, MOGS, H2AC12, YDJC, SNX21, MANF, SNX11, ARGLU1, PPP1R13L, TOP3B, ATP5F1C, SNRNP70, ZFX, PLEKHF2, FAAP24, TBC1D22A, NUB1,
SLC35A1, NBEAL1, VPS26A, GRK4, TOR1AIP2, IPO13, SLIRP, RSL1D1, SCAF11, ZNF346, WBP4, CEMIP2, UTP4, ATM, ZXDC, VASP, ASB1, FAHD2A, MAPKAPK2, SNX8, MKNK1, ZNF182, HDGFL2, SKP2, XKR6,
RSPRY1, YWHAQ, FAM204A, LDLRAP1, TCF12, NAA25, SELENOH, MCM2, CNPY3, ZSWIM6, CETN3, KSR2, SERPING1, SLC37A4, E2F8, FOXH1, RPS5, FN1, ARMCX5, DUSP13B, TBC1D12, PRIMPOL, ALG3, ESRP2, RCN3,
C14orf39, SNX29, EEFSEC, NMT2, UBE2Z, RBM7, MARF1, DHRS7B, ALG6, EBPL, ZNRD2, RFX3, MRPS30, IPMK, DHX34, NKX3-1, EXD2, DAXX, SEC24A, ECHDC1, ADNP, ZYX, RBX1, NUBPL, KLHL24,
ALG12, UNC119, GCDH, GADD45A, DOCK11, ZNF282, TLE4, PML, CCM2, NUDT8, MAML1, IGHMBP2, PTPN4, SYNCRIP, KIF5C, ZNF444, DNAJC28, HAGHL, IER2, REL, C14orf119, SET, MGME1, POU2F1, FLRT3,
SMC3, PIGF, MIB1, MTCH2, TMEM214, FBXO31, BLVRB, PDCL, DRC8, SLC16A10, SMARCAL1, AVL9, USP15, TRAPPC2, ZNF524, TRAPPC1, GFER, UBALD2, GTF2A2, ZNF239, FBXO10, LAMTOR1, QDPR, CDC25B, EIF1AX,
MOSPD2, FNDC3B, DONSON, FRMD5, ANAPC4, UTP23, KMT2E, ARHGEF4, ABHD5, APLF, RETREG2, AIFM1, CDT1, C5orf63, CIRSR, TASP1, PYCARD, ARHGEF17, FAM227A, HSD17B7, MMS19, GOLM2, DDX50, PDF, FADS2,
ZBTB49, SOX15, SMURF2, INTS7, APTX, CDC45, TMEM179B, BCAP29, HMG20A, EMC7, HES6, MRPL9, DHX36, CD9, HIF1A, UBL7, ZNF277, MAD2L1BP, TKT, LMLN, ZNF566, CENPB, RBM38, SOCS7, GSTP1,
DNPH1, MIER3, MACROD2, RASL11B, VTN, CFAP20, PHAX, IRS1, ECD, ERRFI1, FUBP3, CYRIA, EDA2R, H4C4, POLG2, LOC100505767, PPP1R10, INTS8, BRF1, MED19, NEMF, MARCHF7, HABP4, HEXB, ENO1,
ZFP82, MRPL33, C1orf52, PAWR, UBXN4, PIM3, FBXO25, TUBA4A, MYO9B, OSBPL9, DBNL, ALKBH6, NACC2, WSB1, SPCS3, WWOX, RASA1, DNM2, MED25, TRIM27, PCED1A, MIR148A, MAP4K1, RDH14, STRN4,
SPIDR, RAB4A, RNF122, HSPA2, MCEE, SMAD3, OAT, POLD3, WNT9A, NR2C2AP, ERICH1, ATIC, ZCCHC17, SLC10A3, CGGBP1, MAP4K3, KBTBD6, MAOA, YLPM1, CRYL1, H2AC13, TEX14, RAVER1, MIER2, JOSD1,
HINT2, DIPK1A, AUH, DGAT1, ATRIP, LRRC14, ADSS2, TAF3, TBCE, PTPRK, FASN, NAF1, MIR106A, KSR1, RNF121, B4GALT6, ZYG11B, ENTREP3, GALE, PLIN3, NGRN, NUMBL, RAPGEF6, SOAT1, RNF115,
CCDC12, SNW1, TSHZ1, ALDH3A2, ITPA, CLK2, ZNF565, ZRANB2, ZC3H6, TMEM184C, DMAC2L, TESK2, ANKFY1, KPNA3, PCNP, LANCL2, LMF1, CPEB2, GAK, UACA, HEBP2, LRRC57, SLC20A1, PRELID1, SIKE1,
DVL1, SMTNL2, MIS18BP1, AMN1, HECTD4, ZNG1A, FOXRED2, HIGD2A, CCDC78, ETFRF1, RFC4, MTHFD2, H2BC14, SSR3, MAVS, YIPF1, COQ3, PRKAG1, SPPL3, TENT2, R3HDM4, RYR1, VAV2, TAX1BP1, DCTPP1,
MKRN1, ACTR1A, CLN8, TIGD3, RBFA, TNRC6A, D2HGDH, MYH9, PPFIA1, TCEAL8, ITM2C, DCTN4, LARP4B, MIDN, PARPBP, TYW5, UMPS, RIC1, DUS3L, COMMD2, LOC102288414, NET1, VCPIP1, POT1, NAPA,
TBC1D13, ELMOD2, SIRT1, ZNF274, COL4A3, ACTR6, MAGI1, PRKAR2B, ACOT9, FANCA, BUD23, DNAJC14, MAPK1IP1L, PAN3, VAC14, LETM1, DDX19A, CCNT1, ACAA1, DCP2, DENND3, RPS6KA5, RPL41, MYADM, ATP5F1B,
NAPB, PABPC1, RAB10, TBC1D22B, CDKN2AIP, CCDC90B, PBX3, CELF1, FNIP2, ABCF2, C11orf65, ZFAT, SMU1, YWHAH, EPM2AIP1, HNRNPA1, FTSJ3, ATP13A1, ZFP37, COG2, TOB1, EFCAB12, DARS2, HGH1, ENDOG,
NUDT21, PDCD6, FAM117B, CSNK1G3, MAZ, KANSL3, MPHOSPH6, XPNPEP3, TNNC1, CREBBP, ELP3, CD63, URB2, GPR137, NPAT, COPRS, SLC22A7, COL4A4, GNB1, SUB1, YIPF6, H2AC21, UBE3C, WRNIP1, RP2,
GLS, IK, THBS3, DNAJB14, GPBP1, PRNP, TJP1, SCARNA13, ASB15, INTS11, IGSF8, P2RX3, ANXA11, EHBP1, VAMP4, ILF2, FAM168B, MRPL20, CDYL2, AASDH, ATP5MK, CASTOR1, UBE2B, CALM3, GPD1L,
MAP1LC3B, WASF3, NUP54, ATAD3A, DENND10, SLC49A4, VPS52, SANBR, SMIM8, IRF2BP2, ALKBH5, PCM1, FAABTP, SELE, EIF2B4, KIF4A, H3-3A, B3GNT4, PCMTD1, GLMN, ALDH4A1, ZBTB6, COX7A2, POLR2C, CDKL5,
DLG1, GDPD5, BORA, UBAP1, MIS18A, DNAJC2, SNX15, CDK12, NUP50, TMEM9B, NRARP, IREB2, GAPVD1, HDGF, COPS4, ITGA3, GTSE1, MRPL28, PLXNB1, ZNF667, BRMS1L, MAGT1, POLK, TIMM44, NSUN6,
MAP1B, CYB5R3, AP3S2, PTMS, RABGGTB, CNIH1, TPST2, RAB9A, UPF1, ZWILCH, POLB, WASF2, ZCCHC9, TOP1, TSPAN9, TANGO6, ABCC4, DCUN1D3, TPCN2, FKBP1A, RCE1, NPEPPS, ECT2, ATP1A1, FBXO3,
IL4I1, TMEM67, PRRT3, MRPL21, CATSPER2, PALS2, PUF60, SPIN4, SAR1A, PLXNA3, SRSF6, L2HGDH, MOSPD3, CDC27, FIBP, CCT6B, IFT56, HADHA, CNBP, REV3L, TGIF1, MAPK14, CIAO1, WDR47, GTF2E2,
ZBTB9, RAB22A, PTPN2, C1GALT1, SLC12A9, CRTAP, IFT25, TLNRD1, UPF3B, ELP6, ISOC2, SMIM19, SIX4, ZNF585A, COX5A, MTCH1, DCAF7, SELENOI, GTF3C6, LZTR1, TIMM8B, RAD9A, RNPC3, PJA1, LRP5,
MASP2, POGLUT3, PRR11, H2AZ2, CENPI, MYL12B, IFT20, API5, TBCC, PLEC, RAD51, NEK4, PFDN2, FAM89B, STK35, ATP5IF1, HM13, MDH2, UCHL5, NUCB1, CDK20, FNIP1, KLHL7, EIF3M, GABPB1,
RARS1, FBXO48, SLC38A2, NARS1, SNORD65, OXSM, NAA16, OS9, UBE2F, RPP25L, EZR, FUT8, PIK3R4, MTR, SNUPN, ADAM9, ADO, TRIOBP, ZNF780B, OST4, CFL2, AFF4, GPR85, ANKIB1, BID,
SIRAL1, KDM6A, YEATS2, MEGF9, CTDSP2, NEK6, PTGES3, KLHL22, ZDHHC6, KLHDC4, STRN, TRIM3, SCPEP1, CPSF4, SF3B3, PARP6, RBBP7, PIGG, PDP1, SPAG7, C17orf58, HOMER1, RIOK3, HERC4, TEN1,
BAZ2A, GPKOW, OSBPL8, FMC1, CENPT, TAOK3, CACNA1B, PLTP, ZFP64, PAXBP1, COTL1, USB1, MTFMT, TMEM175, RWDD2B, TIPIN, PLA2G5, NARS2, CDK17, WDSUB1, OSTM1, TPI1, PHOSPHO2, RPP40, CD2BP2,
ODAD4, FRMD6, UBE2D3, DCLRE1B, PPFIBP1, USP28, ADAT2, AGPAT5, KIFC1, U2AF1, STK4, PPP1R12C, SOCS4, USE1, WAC, NBEAL2, MAIP1, PNPLA8, ATR, NMRK1, RHNO1, HAUS3, FTL, IAH1, GABPB2,
CIT, CMIP, THOC5, CLK4, NT5C2, COL18A1, HTRA2, MANBAL, ZFP30, PYCR2, SKIC3, C6orf62, HERPUD1, NREP, ZNF623, PEX7, METTL26, DCAF17, ATF6, USP5, PHLDA3, ZFP2, RPL9, AGBL5, PWWP2A,
ELP1, ZW10, RBCK1, PHGDH, KIF3A, SNORD96A, BANF1, TDP1, PLAG1, GCFC2, NUP88, MSL1, DTNBP1, PPP1R11, TMEM177, EID2B, CDKN1C, CELSR3, SLC4A11, RC3H2, DCUN1D1, PHB2, HSPG2, JARID2, YAP1,
FKBP9, TTC39B, SCLY, ELP5, BTBD7, DENND1B, PITPNB, UBE2K, ACTR1B, DNAJC19, MPST, GPC1, GATAD2A, KLF5, ARHGAP12, HDLBP, TIMM8A, TMEM201, NCAPH, TEX261, MPG, MROH1, SUV39H1, ZNF292, MCM6,
EPHB3, SGMS1, FARP2, CAMSAP3, FANCF, CNKSR3, CLPTM1, ADAP2, GGNBP2, ATP7A, PHYKPL, STXBP4, CD81, TFRC, TARS1, CRIP2, CABYR, AAGAB, GSTT2, AMZ2, SEC61A1, ABHD13, COA5, PHF1, TUG1,
ADPRM, ATP5MC2, SMS, SMAP2, ISCA1, HSPA9, RPL13, RPL32, HSPA5, SLC30A1, FDPS, C5orf34, FASTKD3, BRD1, LUC7L, SAMD1, F8A1, ID4, MPHOSPH10, YIPF3, SEC23A, MFGE8, ZBTB14, ENO4, FAM76B,
C9orf85, ARFGAP1, TMEM131L, PRKCA, SUN1, ZNF518B, SSR1, HDDC2, PCBD2, NF1, CEP192, NLN, KIF22, HMBS, UBL5, MNMIP1, PHF7, GDI2, SLC2A7, VRK2, TRAF6, H2BC4, ZSWIM9, GOSR2, ABCB10,
RNASEH2C, FOS, AQR, ATF4, SSU72, COG6, TMX2, DUSP4, SNRPD3, RANBP3, CDC23, RPS3, SPAG9, SMAD2, MMP17, HBP1, GTF2F1, RCBTB1, PDP2, SLC5A3, VPS33A, PLPP1, RANBP2, ZNF48, DDX24,
GATAD1, GRB10, SPINDOC, RCHY1, KLF10, TFCP2, PIDD1, GRPEL1, PYURF, HIC2, PNRC2, PPP1R15B, BKGD, NRDE2, SEPTIN11, DISC1, RMI2, KCTD10, PLK3, XPC, SEPTIN7, DUSP1, ELMOD3, ZMAT5, CLCN2,
NASP, SRRM1, CLBA1, DCTN3, TAX1BP3, CDKAL1, LEPROT, LTBP1, CXADR, ZFP1, ZNF420, AGA, MSH5, RPS10, INTS2, ZBTB12, KPNA1, B3GNT7, LPIN1, RPS6KA1, C1QL1, LIPT1, EVC2, TNFAIP8, RNF135,
KLF4, IDH3A, PLEKHH1, COPS6, LRRC61, TMEM184B, FBXO28, KIF2C, CTTNBP2NL, MFSD11, OTUD4, MMP11, OTUD5, NT5DC1, SERPINI1, WWC2, ELAC1, ATRAID, DRC9, KLHL29, PANK2, CHAF1B, MTX2, NADK2, HSPE1,
DDX3X, PRSS42P, VMP1, IPO5, INTS10, ARHGAP11A, RPL37, PIP4P2, MAN1A1, ABCC5, CTNNB1, MRPS28, ATP5MC3, INTS3, MYD88, TCF4, CCDC73, SCARNA17, SNAPIN, ZNHIT2, CACNB1, TYMS, ETV5, CECR2, SYNJ2BP,
NT5C3B, RPS27A, FANCD2, SLC25A32, CD47, BRAP, ARPC5, HSD17B12, SWSAP1, TGFBRAP1, RNF10, PDCD6IP, LDHD, IRAK1BP1, ELP2, RBM14, PPA2, ZHX3, NHERF1, SMG1, ANKHD1, LAMTOR3, SFXN4, RPE, CNTROB,
NDUFAF1, NXPE3, XRCC4, H1-4, ANGEL1, ZNF821, RNF103, NFXL1, SCYL1, MTCP1, H2AC4, KIF26A, NEDD1, CYB5R1, BOLA2, SLAIN1, QSOX1, GINS3, EPAS1, VPS26B, TMEM135, SPR, ACTMAP, ZNF341, PARD6A,
FAN1, UBXN7, HAPSTR1, HYLS1, NDUFA2, MORC3, MCOLN1, GDPD1, CTPS1, THAP6, IFT57, CARM1, NDUFS4, TEX10, LRRC42, RBM4B, OAZ1, STMN2, ZRANB3, POLR3GL, RAB34, KCTD13, TRAF4, HSD17B10, ABI1,
OGDHL, CASKIN2, REX1BD, PSMA3, ATP1B1, YTHDC2, RPS28, CENPO, C12orf43, SCAMP2, COX7A1, ZNF839, NAP1L1, ATG12, STAG1, ACP1, KHK, C11orf71, GOLT1B, ATXN7L2, DCAF1, KCTD6, RWDD2A, OARD1, CCDC71,
SRP19, UTP25, RBAK, RECQL4, ETS2, SLC25A28, KLHDC8B, KPNA4, GIT2, CARMIL3, ATAD1, CISD2, PPP2R5C, AKAP12, HUS1, TAB2, BIRC2, SPPL2A, PISD, CDC25C, ALMS1, MYL4, DEPTOR, NDUFAF7, NPRL3,
BCCIP, ANAPC16, POMP, GRK6, GIGYF2, TELO2, ELL2, HNRNPL, FAM53C, EAF1, ZNF24, MPV17, BAZ1B, TUBB2A, UNKL, KIF6, PTPN11, ABHD12, EMC4, SBF2, PPP1R8, DDB2, CFAP96, BRWD1, RABIF,
TNPO3, KMT2A, RBMXL2, STPG1, NUF2, NUPR2, WDR70, NME3, HERC2, PRRG4, NEO1, SMARCD2, PRC1, ARNT, FAM221A, KIAA0232, RPS11, TTC19, WASHC3, ST14, TUBG1, FAM43A, TM9SF3, RAB8A, AKAP1,
ACKR3, DACH2, SLC30A5, ALG13, GJA4, ERO1A, TBC1D7, NSMCE3, TSKU, ZNF598, CBX2, ERMP1, PANK3, STX1A, RABEPK, LDHB, SLTM, SRP72, PPIA, WDR77, XKR8, BEND4, EXOC6B, USP38, STARD7,
TFAM, TMF1, EFEMP2, PRKCI, ZBED3, FOXRED1, PRELID3B, ARCN1, SLC2A8, TMEM223, DNM1L, FUS, ATF7, PAF1, AKAP8L, ERBIN, KIF13B, ARID4B, ITPKA, UBE2J1, ZNF428, PIERCE1, CDR2L, SLX9, NAA15,
NFS1, SP3, ZRSR2, SMCHD1, LUC7L3, TXNDC9, SMARCB1, IFITM2, ZNF511, USP7, DICER1, KPNA2, ZC3H12C, NLK, PDIK1L, PLK2, MRPL37, RXYLT1, CYTH3, DUSP28, SP1, XRCC2, AHCY, CENPA, TBX3,
EIF3D, TSN, FNBP1, ARL2, CHAC2, MAPDA, ZMYND19, SNORA17A, ARL4A, ZFP57, RP9, CEP295, YARS1, MARCHF2, PIGV, TACC1, FGGY, COQ9, CNOT4, ANKRD13C, SNRPG, TMEM87A, PHTF1, PALD1, CMTR1,
MTMR7, TNRC6B, POLQ, ITCH, NOXO1, ZNF688, UBA3, GTPBP6, MBD5, TMEM144, UBE2V2, AP1S2, ATP5F1A, NOPCHAP1, SFT2D3, OGFOD1, SLC71A1, DCAF15, LRIG3, CBARP, CTCF, PEBP1, TP53INP1, RBM18, MECR,
ADIPOR2, NPM3, TMT1A, SSBP1, HACL1, NIT2, FRA10AC1, UCHL1, PPP1CA, EEIG1, PHETA1, TBL3, ETV1, YTHDF2, BLCAP, MCTS1, MTG2, ZNF438, ANKRD10, RAD52, ZBTB37, TSTD2, NBR1, NCOA4, TRMT10B,
NFKBIA, SETD1B, ARV1, G2E3, FDXR, MRPL45

Set: POLR2A_ES-Bruce4_mm9_1
